SFRP2 (Homo sapiens): relations recorded in MSigDB transcription factor motif sets

SFRP2 has its expression controlled by CEBPA; DDIT3; EBF2; GTF3A; HNF4A; LEF1; MAZ; NF1; POU2F1; POU3F2; ZEB1.